GO term: transcription initiation at RNA polymerase III promoter
Species: Candida albicans SC5314
Database: Gene Ontology annotations
Description: A transcription initiation process that takes place at a RNA polymerase III gene promoter. Transfer RNAs (tRNA) genes, as well as some other non-coding RNAs, are transcribed by RNA polymerase III.
Identifier: GO:0006384
Synonyms: transcription initiation from Pol III promoter; transcription initiation from RNA polymerase III promoter
Parent terms: is a DNA-templated transcription initiation; part of transcription by RNA polymerase III
Child terms with annotated genes: RNA polymerase III preinitiation complex assembly (1)
Aspect: biological process
Evidence codes: IBA biological aspect of ancestor; IEA electronic annotation; ISS sequence or structural similarity

Genes annotated directly (8):
- CAALFM_C105230WA (DNA-directed RNA polymerase III subunit): involved in, IBA
- CAALFM_C504990WA (DNA-directed RNA polymerase III subunit): involved in, IBA
- BRF1 (transcription factor TFIIIB subunit): acts upstream of or within, ISS PMID:7995525; IEA
- TFC4 (transcription factor TFIIIC subunit): acts upstream of or within, IEA
- CAALFM_C404510WA (transcription factor TFIIIC subunit): acts upstream of or within, IEA | involved in, IBA
- CAALFM_C110920WA (transcription factor TFIIIC subunit): acts upstream of or within, IEA | involved in, IBA
- CAALFM_C401910WA (transcription factor TFIIIC subunit): acts upstream of or within, IEA | involved in, IBA
- PZF1 (Pzf1p): acts upstream of or within, IEA

Further genes annotated to more specific terms (1):
CAALFM_CR01420WA
